Organism: Homo sapiens
Source: TransmiR v3, ChIP-seq

Level 1: binding at a predicted promoter (64):
hsa-mir-10396a, hsa-mir-10396b, hsa-mir-10398, hsa-mir-10401, hsa-mir-11401, hsa-mir-12130, hsa-mir-12136, hsa-mir-1250, hsa-mir-1271, hsa-mir-1302-10, hsa-mir-1302-3, hsa-mir-144, hsa-mir-1470, hsa-mir-219a-1, hsa-mir-3132, hsa-mir-3137, hsa-mir-3143, hsa-mir-338, hsa-mir-3609, hsa-mir-3648-1, hsa-mir-3648-2, hsa-mir-3675, hsa-mir-3692, hsa-mir-4256, hsa-mir-4263,
hsa-mir-4298, hsa-mir-4322, hsa-mir-4477a, hsa-mir-4477b, hsa-mir-451a, hsa-mir-4521, hsa-mir-4530, hsa-mir-4638, hsa-mir-4647, hsa-mir-4706, hsa-mir-4732, hsa-mir-4738, hsa-mir-4745, hsa-mir-4750, hsa-mir-4757, hsa-mir-4999, hsa-mir-5087, hsa-mir-5188, hsa-mir-548aw, hsa-mir-564, hsa-mir-5684, hsa-mir-6077, hsa-mir-657, hsa-mir-661, hsa-mir-663a,
hsa-mir-6724-1, hsa-mir-6724-2, hsa-mir-6724-3, hsa-mir-6724-4, hsa-mir-6779, hsa-mir-6784, hsa-mir-6810, hsa-mir-6859-2, hsa-mir-7-3, hsa-mir-760, hsa-mir-7847, hsa-mir-7850, hsa-mir-8075, hsa-mir-8089

Level 2: binding at a promoter supported by high-throughput data (82):
- hsa-mir-581
- hsa-mir-3607
- hsa-mir-6515
- hsa-mir-3939
- hsa-mir-4315-2
- hsa-mir-30c-1
- hsa-mir-1304
- hsa-mir-20a
- hsa-mir-636
- hsa-mir-1292
- hsa-mir-6797
- hsa-mir-6766
- hsa-mir-6889
- hsa-mir-18a
- hsa-mir-19a
- hsa-mir-937
- hsa-mir-4786
- hsa-mir-612
- hsa-mir-6859-3
- hsa-mir-6514
- hsa-mir-30b
- hsa-mir-6776
- hsa-mir-4751
- hsa-mir-3654
- hsa-mir-6831
- hsa-mir-583
- hsa-mir-5587
- hsa-mir-1302-5
- hsa-mir-5697
- hsa-mir-17
- hsa-mir-32
- hsa-mir-1914
- hsa-mir-4459
- hsa-mir-6816
- hsa-mir-6878
- hsa-mir-1236
- hsa-mir-6877
- hsa-mir-762
- hsa-mir-5047
- hsa-mir-941-2
- hsa-mir-6786
- hsa-mir-6836
- hsa-mir-6850
- hsa-mir-3176
- hsa-mir-562
- hsa-mir-6866
- hsa-mir-647
- hsa-mir-3115
- hsa-mir-3121
- hsa-mir-5091
- hsa-mir-92a-1
- hsa-mir-4727
- hsa-mir-941-4
- hsa-mir-499a
- hsa-mir-4485
- hsa-mir-941-3
- hsa-mir-4644
- hsa-mir-4653
- hsa-mir-4779
- hsa-mir-320b-2
- hsa-mir-6806
- hsa-mir-6817
- hsa-mir-19b-1
- hsa-mir-3655
- hsa-mir-30e
- hsa-mir-3680-1
- hsa-mir-941-1
- hsa-mir-3611
- hsa-mir-326
- hsa-mir-4781
- hsa-mir-3064
- hsa-mir-103a-1
- hsa-mir-4663
- hsa-mir-3173
- hsa-mir-548d-1
- hsa-mir-941-5
- hsa-mir-4722
- hsa-mir-600
- hsa-mir-30d
- hsa-mir-640
- hsa-mir-3126
- hsa-mir-21

Transcription factor: TARDBP (TAR DNA binding protein)
